# Thalidomide embryopathy syndrome

Organism: Homo sapiens
Source: DisGeNET, all sources
Class: Congenital Abnormality

Score below 0.1, mostly text-mined (8):
- SALL4 (spalt like transcription factor 4)
- NOS3 (nitric oxide synthase 3)
- ANOP1
- IGF2 (insulin like growth factor 2)
- NOS2 (nitric oxide synthase 2)
- TP73 (tumor protein p73)
- CRBN (cereblon)
- BCOR (BCL6 corepressor)

UMLS: C0432365
